# Regulation of Angiotensin Levels in Blood (GO:0002002)

Organism: Homo sapiens
Source: Enrichr library GO Biological Process 2026
Set type: genes annotated to a Gene Ontology biological process
Resource: http://www.geneontology.org/

Genes (9):
ACE, ACE2, ANPEP, ATP6AP2, CMA1, CTSG, CTSZ, ENPEP, REN
